Organism: Homo sapiens
Source: GenCC gene-disease validity submissions

Genes (1):
- TP63 (tumor protein p63): supportive (autosomal dominant, Orphanet) PMID:17041931; definitive (autosomal dominant, G2P) PMID:11528512 PMID:31682841

Disease: ADULT syndrome
Identifier: MONDO:0007072
